# Isolated ATP synthase deficiency

Organism: Homo sapiens
Source: DisGeNET, all sources
Class: Disease or Syndrome

Score 0.3 or more (7):
- ATP5F1A (ATP synthase F1 subunit alpha)
- ATP5F1D (ATP synthase F1 subunit delta)
- ATP5F1E (ATP synthase F1 subunit epsilon)
- MT-ATP6 (mitochondrially encoded ATP synthase 6)
- MT-ATP8 (mitochondrially encoded ATP synthase 8)
- ATPAF1 (ATP synthase mitochondrial F1 complex assembly factor 1)
- ATPAF2 (ATP synthase mitochondrial F1 complex assembly factor 2)

Score 0.1 to 0.3 (1):
- TMEM70 (transmembrane protein 70)

UMLS: C4757950
